GO term: mitochondrial calcium ion homeostasis
Species: Sus scrofa
Database: Gene Ontology annotations
Description: Any process involved in the maintenance of an internal steady state of calcium ions within the cytoplasm of a cell or between mitochondria and their surroundings.
Identifier: GO:0051560
Synonyms: calcium ion homeostasis in mitochondria; calcium ion homeostasis in mitochondrion; mitochondrial calcium ion concentration regulation; regulation of calcium ion concentration in mitochondria; regulation of calcium ion concentration in mitochondrion; regulation of mitochondrial calcium ion concentration
Parent terms: is a intracellular calcium ion homeostasis
Child terms with annotated genes: positive regulation of mitochondrial calcium ion concentration (6); negative regulation of mitochondrial calcium ion concentration (3)
Aspect: biological process
Evidence codes: IBA biological aspect of ancestor; IEA electronic annotation

Genes annotated directly (2):
- MICU2 (mitochondrial calcium uptake 2): involved in, IBA; IEA
- MICU3 (mitochondrial calcium uptake family member 3): involved in, IBA

Genes annotated directly: involved in, IEA (7):
- A0A8W4FG92
- AFG3L2 (AFG3 like matrix AAA peptidase subunit 2)
- C19orf12
- LETM1 (leucine zipper and EF-hand containing transmembrane protein 1)
- MAIP1 (matrix AAA peptidase interacting protein 1)
- SLC8A3 (solute carrier family 8 member A3)
- SLC8B1 (solute carrier family 8 member B1)

Genes annotated directly: involved in, IEA; IBA (4):
SMDT1 PDZD8 MCU MCUB

Further genes annotated to more specific terms (5):
RAP1GDS1, FATE1, MCUR1, TGM2, SLC25A23
